# hypotrichosis 8

Organism: Rattus norvegicus
Source: Rat Genome Database disease ontology annotations
Evidence codes: ISO sequence orthology

A hypotrichosis has material basis in a autosomal recessive mutation of the LPAR6 gene on chromosome 13q14.2.

Genes annotated directly (1):
- Lpar6 (lysophosphatidic acid receptor 6): ISO from OMIM

Identifier: DOID:0110705
Synonyms: HYPT8; LAH3; localized hypotrichosis, autosomal recessive 3; LPAR6-RELATED DISORDER
Parent terms: is a autosomal recessive disease; is a hypotrichosis
